ZNF500 (zinc finger protein 500)
Homo sapiens, ChEA3, GTEx co-expression library

Content: the 300 genes whose expression follows the factor's most closely across GTEx samples

Co-expressed genes (300):
PCIF1 DVL2 MAML1 CDAN1 ZNF783 ZNF446 ZNF333 TNRC18 LENG8-AS1 ZNF665 PMS2P3 RXRB CREBBP TRMT10B EPC1 ZNF7 ZNF384 VPS11 MED22 UNK PARP16 ZNF335 XAB2 ZSCAN25 BICRAL
ITFG2 SETD1B ZKSCAN3 GPATCH1 SETDB1 NUMA1 ZNF740 GTF2IRD2B PI4KB CEP89 UBE2I ZNF263 ASB16-AS1 GON4L ZNF512 ZNF767P CACTIN ZNF136 DENND6A DIDO1 VPS13B YJU2B GTF2IRD2 FBXL12 ZNF559
SF3A2 UNKL ZNF496 ZNF34 ZNF343 ZNF142 MAU2 OSBPL5 SPNS1 ZNF790-AS1 TAB1 MRGPRF-AS1 UHRF2 ATP8B2 ZKSCAN8 TSHZ3 ZNF345 LRCH3 SIN3A SRRM1 ZNF662 RPL32P3 PIAS3 ZBED5 CCDC174
RAD51-AS1 INTS15 TPCN2 CDPF1 DCP1B ZNF282 LDB1 INPP5B ACBD5 XRCC1 PRPF3 MUS81 FOXJ2 MED12 ZSCAN12 DVL3 KANSL1 ZNF362 TMSB15B GIGYF1 GFOD3P TMEM9B CPNE1 CMC2 INTS11
ISLR CDK13 ATP6V1D RAB34 E4F1 SENP6 ZC3H4 WDR33 LINC01359 CRTC3 ARMCX4 PRR12 WBP1 TMEM200B TAF13 PHF12 MARVELD1 SUPT6H DHX38 MED17 SF1 ERCC3 ZNF660 ADAMTS9-AS2 SIX5
PPOX GHITM POLM RPRD2 CNOT3 BICRA XPC ZNF599 USP20 RBM5 UNC45A METTL3 MUTYH CLCN3 TULP3 ZNF414 NFATC4 ZNF250 ZNF517 LRRC41 ZNF785 HIGD1A EXOSC10 ING4 ZDHHC1
KAT5 DDX39B ZNF133 MECP2 DCAF16 YWHAE HNRNPA1L2 CHST14 ATF6B KHNYN AKAP8 DBI ZNF580 CEP120 TXNL4A NPHP3 HNRNPUL1 KLF3-AS1 ATP9B RFK TRIM4 ATP5MF SENP7 DPF2 KDM3B
ZNF747 EVC BCLAF3 MED15 ZNF3 RNF31 ASMTL FAAP100 NOP53 LTBP3 TAF1 ATF7 BNC2 RAB5A CKMT2-AS1 BCL9 EVC2 ZNF777 CTC1 ZNF627 XRCC3 PPP2CA SMAD4 PAN3 PARN
CCDC102A CEP95 HGSNAT SNAPC2 LATS1 IFT52 WDR73 C8orf44 SCAF8 PHF2 PRR14 CREBZF MTA1 TIA1 NR2F2 MED23 TRMT44 NR2F2-AS1 LTO1 CCDC66 ZNF502 HSBP1 LTAP1 ZNF526 VMAC
PIGG CIZ1 EIF2B1 ZBTB26 NDUFB5 CPSF6 PFDN2 LINC00910 SFSWAP BTN2A1 VTI1B SETBP1 TMEM167A ZNF266 CTDSP1 MRI1 SEC14L1P1 COL16A1 GK5 AGPAT3 ATP5MK SETMAR ZNF174 EP400 SRP9
ZNF514 WSB2 CCDC47 DESI1 TGFB1I1 NVL ERCC6L2 ATP5MJ SMARCE1 METTL16 SDHAP1 EPC2 GLI2 PDLIM7 PLEKHB2 CDK9 RNF25 ZNF337 ACOT13 ZNF445 MKS1 NDST2 ZNF687 GATAD1 RTEL1
KANSL3 LRRC14 ACD POMP PNPLA8 POLDIP3 SNRNP200 CYCS CIRBP PCOLCE-AS1 MRTFA ZNF491 THBS3 FTX TTLL3 STRIP1 RSBN1L SART1 APOO ANKRA2 C18orf32 PHC3 SEC24B-AS1 INTS4 BRAT1
